Relations of Homo sapiens LRSAM1 in MSigDB transcription factor motif sets, through Pathway Commons

LRSAM1 has its expression controlled by JUN; MAZ; SP1.